ABNORMAL CENTRAL MOTOR FUNCTION
Homo sapiens, Enrichr library ClinVar 2025

Set type: genes associated with a disease
Resource: https://www.ncbi.nlm.nih.gov/clinvar/

Genes (10):
ALS2, ANO10, ATM, BSCL2, GCH1, SACS, SETX, SPAST, SPG11, SYNE1
